Organism: Danio rerio
Source: FishEnrichr library GO Biological Process 2018
Set type: genes annotated to a Gene Ontology biological process

Genes (10):
carm1l prmt3 prmt2 LOC556054 prmt1 carm1 prmt7 prmt6 prmt9 prmt8b

Gene list: peptidyl-arginine methylation, to asymmetrical-dimethyl arginine (GO:0019919)
